Head and Neck Neoplasms
Homo sapiens, Harmonizome dataset HuGE Navigator Gene-Phenotype Associations

Soft tissue tumors or cancer arising from the mucosal surfaces of the LIP; oral cavity; PHARYNX; LARYNX; and cervical esophagus. Other sites included are the NOSE and PARANASAL SINUSES; SALIVARY GLANDS; THYROID GLAND and PARATHYROID GLANDS; and MELANOMA and non-melanoma skin cancers of the head and neck. (from Holland et al., Cancer Medicine, 4th ed, p1651) (Experimental Factor Ontology, EFO_0004284)

Set type: phenotype
Association: gene-phenotype associations by automated GWAS curation
Measurement: genetic association by text-mining

Genes (406):
ABCB1, ABCG2, ACVR1B, ADH1B, ADH1C, ADH4, ADH5, ADH6, ADH7, AGO1, AKT1, ALDH18A1, ALDH2, ANGPT4, ANGPTL1, ANKK1, APEX1, APOE, AR, ARID1A, ATG4A, ATG9A, ATM, ATP5F1A, ATP5MG,
ATP6V1C1, AURKA, AXIN2, BAG1, BAG3, BAG5, BAP1, BAX, BBC3, BCL2, BCL2L11, BCL2L2, BHMT, BIRC5, BIRC6, BMAL1, BMF, BNIP3L, BRAF, BRCA2, CA9, CASP2, CASP3, CASP7, CASP8,
CAT, CAV1, CAV2, CBS, CCND1, CCR5, CD34, CD4, CD44, CD82, CDC25C, CDC7, CDH1, CDH11, CDH2, CDK4, CDK6, CDKN1A, CDKN1B, CDKN2A, CDKN2B, CDKN2C, CEBPA, CFTR, CHEK2,
CHFR, CHRNA5, CLPTM1L, COL18A1, COMT, COX18, CSNK1E, CTLA4, CTNNB1, CXCL12, CYP1A1, CYP1A2, CYP1B1, CYP24A1, CYP27A1, CYP27B1, CYP2A13, CYP2A6, CYP2C19, CYP2C8, CYP2C9, CYP2D6, CYP2E1, CYP2R1, CYP3A4,
CYP3A5, DDB2, DDX20, DELEC1, DGCR8, DICER1, DLEC1, DNMT3B, DPYD, DRD2, DROSHA, E2F1, E2F2, E2F7, EGFR, EMC8, ENDOV, EPHX1, EPHX2, ERBB2, ERCC1, ERCC2, ERCC3, ERCC4, ERCC5,
ERCC6, ERN1, EZH1, FANCD2, FANCG, FAS, FASLG, FBXW7, FCGR3A, FEN1, FGF2, FGF5, FGF9, FGFR1, FGFR3, FGFR4, FHIT, FOXO1, FTO, FZD3, FZD4, GC, GEMIN4, GHITM, GHR,
GHRHR, GJB5, GLI2, GNB3, GPER1, GPX1, GPX2, GPX4, GPX7, GSTA2, GSTM1, GSTM3, GSTM4, GSTM5, GSTO1, GSTO2, GSTP1, GSTT1, GSTT2, HELQ, HLA-A, HLA-B, HLA-C, HLA-DQB1, HLA-DRB1,
HP, HSPB8, ICAM1, IGF1, IGF1R, IGF2-AS, IGF2BP1, IGFBP2, IGFBP5, IGFBP7, IL10, IL13, IL18, IL1R1, IL2, IL6, ITGA3, JAK1, JAK2, KDM4C, KDR, KISS1, KIT, KLRK1, KMT2A,
KRAS, LIG1, LIG3, LIG4, LIMD1, LTBP1, LZTS1, MAX, MBD1, MC1R, MCL1, MDM2, MDM4, MET, MGMT, MIR1468, MIR146A, MIR149, MIR196A2, MIR27A, MIR499A, MKI67, MLH3, MMP1, MMP2,
MMP3, MMP7, MMP8, MMP9, MNAT1, MPO, MRC2, MSH2, MSH3, MTHFD1, MTHFR, MTR, MTRR, MUTYH, MYC, MYCL, NAA25, NAT1, NAT2, NBN, NDUFA6, NEIL2, NF1, NFKB1, NFKBIB,
NHEJ1, NODAL, NOTCH1, NOXA1, NQO1, NR1I2, NUDT1, OGG1, PARP1, PCNA, PDGFB, PDGFC, PDGFRA, PGRMC2, PHF2, PIK3CA, PIK3R1, PIN1, PIWIL1, PLCE1, PLK1, PMS1, PMS2P3, POLB, POLG2,
POLH, POLK, POLR2B, PON1, PRKDC, PROM1, PSMD9, PTCH1, PTEN, PTGS2, PTPN13, PTPRJ, PTPRS, RAD51, RAD51C, RAD51D, RAD52, RAN, RASSF1, RASSF3, RB1, RECQL4, RET, RFC1, RGS1,
RGS10, RGS11, RGS12, RGS13, RGS14, RGS16, RGS18, RGS2, RGS20, RGS22, RGS3, RGS4, RGS5, RGS7, RGS8, RGS9, RICTOR, RING1, RNASEL, RNF2, RPA1, RPA3, RPS6KA3, RPS6KB1, RPS6KB2,
RRM1, RRM2B, RUNX1, RXRA, SAXO5, SDHA, SDHAF2, SDHB, SDHC, SDHD, SETD1A, SHMT1, SIRT3, SLC19A1, SLC22A5, SLC23A2, SLC6A4, SLCO4C1, SMAD1, SMAD3, SMAD7, SMARCA2, SMC1B, SMO, SNAI1,
SOD1, SOD2, SP1, SPP1, SST, SSTR1, SSTR2, SUFU, SULT1A1, SULT1C2, SULT4A1, TALDO1, TAS2R13, TAX1BP1, TC2N, TERT, TGFB1, TGFBR2, TIMP1, TIMP2, TLR2, TLR4, TMEM127, TNF, TNFAIP2,
TNFRSF10B, TNFRSF10D, TNFRSF21, TNFSF10, TP53, TP53BP1, TP53I3, TP73, TSC1, TXN2, TYMS, UGT1A1, UGT1A6, UGT1A7, UGT2A3, UGT3A2, VDR, VEGFA, VHL, WNT11, WNT2B, WRAP53, XIAP, XPA, XPC,
XPO5, XRCC1, XRCC2, XRCC3, XRCC5, XRCC6
